Compounds and their targets, Probes & Drugs
Organism: Homo sapiens
Each line gives the genes, then the name.

MAPT (biochemical pActivity 4.85); SLC14A1 (cellular pActivity 5.38) -> WAY-298965
MAPT (biochemical pActivity 4.85); TGR (biochemical pActivity 4.35); TP53 (biochemical pActivity 6.55) -> PD232475
MAPT (biochemical pActivity 4.85); THRB (biochemical pActivity 4.45); TP53 (biochemical pActivity 4.9) -> PD231367
MAPT (biochemical pActivity 4.85); THRB (biochemical pActivity 7.45) -> PD226891
MAPT (biochemical pActivity 4.85); THRB (biochemical pActivity 7.45); TP53 (biochemical pActivity 4.9) -> PD233361
MAPT (biochemical pActivity 4.85); THRB (biochemical pActivity 7.5) -> PD227724
MAPT (biochemical pActivity 4.85); TP53 (biochemical pActivity 4.9); POLB (biochemical pActivity 4.8) -> PD227072
MAPT (biochemical pActivity 4.85); TP53 (biochemical pActivity 4.95); FTL (biochemical pActivity 5.0) -> PD232868
MAPT (biochemical pActivity 4.85); TP53 (biochemical pActivity 5.0) -> PD227622
MAPT (biochemical pActivity 4.85); TP53 (biochemical pActivity 5.75) -> PD227229
MAPT (biochemical pActivity 4.85); TP53 (biochemical pActivity 7.5); FTL (biochemical pActivity 4.85) -> PD233786
MAPT (biochemical pActivity 4.85); TP53 (biochemical pActivity 8.3) -> PD228643
MAPT (biochemical pActivity 4.88) -> PD226854
MAPT (biochemical pActivity 4.88) -> PD227139
MAPT (biochemical pActivity 4.88) -> PD228722
MAPT (biochemical pActivity 4.88); BCHE (biochemical pActivity 4.7); ACHE (biochemical pActivity 5.55) -> PD218768
MAPT (biochemical pActivity 4.88); FTL (biochemical pActivity 4.65) -> PD229165
MAPT (biochemical pActivity 4.88); FTL (biochemical pActivity 5.9); POLB (biochemical pActivity 4.05) -> PD226861
MAPT (biochemical pActivity 4.88); KMT2A (biochemical pActivity 4.9); MEN1 (biochemical pActivity 4.9) -> PD226018
MAPT (biochemical pActivity 4.88); LMNA (biochemical pActivity 7.05) -> PD233551
MAPT (biochemical pActivity 4.88); LMNA (biochemical pActivity 7.1) -> PD229759
MAPT (biochemical pActivity 4.88); TP53 (biochemical pActivity 4.82) -> RS-1
MAPT (biochemical pActivity 4.9) -> CGS 20625
MAPT (biochemical pActivity 4.9) -> WAY-627209
MAPT (biochemical pActivity 4.9) -> WAY-331993
MAPT (biochemical pActivity 4.9) -> PD148291
MAPT (biochemical pActivity 4.9) -> PD227608
MAPT (biochemical pActivity 4.9) -> PD230239
MAPT (biochemical pActivity 4.9) -> PD231698
MAPT (biochemical pActivity 4.9) -> PD232524
MAPT (biochemical pActivity 4.9) -> PD233204
MAPT (biochemical pActivity 4.9) -> PD233663
MAPT (biochemical pActivity 4.9) -> PD233846
MAPT (biochemical pActivity 4.9); ALDH1A1 (biochemical pActivity 4.4) -> PD229107
MAPT (biochemical pActivity 4.9); FTL (biochemical pActivity 4.9); POLB (biochemical pActivity 4.7) -> PD227856
MAPT (biochemical pActivity 4.9); GAA (biochemical pActivity 6.8) -> WAY-626080
MAPT (biochemical pActivity 4.9); HTT (biochemical pActivity 4.65); HSF1 (cellular pActivity 4.48) -> WAY-648818
MAPT (biochemical pActivity 4.9); KDR (biochemical pActivity 8.7) -> ZM323881
MAPT (biochemical pActivity 4.9); LMNA (biochemical pActivity 5.85) -> PD232917
MAPT (biochemical pActivity 4.9); LMNA (biochemical pActivity 7.05) -> PD233527
